NONMMUG035984
Mus musculus, miEAA, NPInter mature

microRNAs (8):
mmu-miR-141-3p mmu-miR-192-5p mmu-miR-193a-3p mmu-miR-200a-3p mmu-miR-215-5p mmu-miR-335-5p mmu-miR-410-3p mmu-miR-708-5p
